constitutive secretory pathway
Canis lupus familiaris, Gene Ontology annotations

A process of exocytosis found in all eukaryotic cells, in which transport vesicles destined for the plasma membrane leave the trans-Golgi network in a steady stream. Upon exocytosis, the membrane proteins and lipids in these vesicles provide new components for the plasma membrane, and the soluble proteins inside the vesicles are released into the extracellular space.

Identifier: GO:0045054
Synonyms: constitutive exocytosis
Parent terms: is a exocytosis
Aspect: biological process
Evidence codes: IEA electronic annotation

Genes annotated directly (2):
- TMEM167A (transmembrane protein 167A): involved in, IEA
- TRAPPC11 (trafficking protein particle complex subunit 11): involved in, IEA
